microRNA set: node of Ranvier (GO:0033268)
Species: Homo sapiens
Database: miEAA, GO Annotations indirect mature

microRNAs (103):
hsa-miR-1228-3p, hsa-miR-1292-5p, hsa-miR-1296-5p, hsa-miR-1343-5p, hsa-miR-136-3p, hsa-miR-140-3p, hsa-miR-148b-3p, hsa-miR-181a-5p, hsa-miR-181b-3p, hsa-miR-181b-5p, hsa-miR-181c-5p, hsa-miR-181d-5p, hsa-miR-1909-3p, hsa-miR-192-3p, hsa-miR-204-3p, hsa-miR-204-5p, hsa-miR-210-3p, hsa-miR-216b-3p, hsa-miR-218-5p, hsa-miR-223-5p, hsa-miR-26b-5p, hsa-miR-2909, hsa-miR-296-3p, hsa-miR-297, hsa-miR-3158-3p,
hsa-miR-3184-5p, hsa-miR-329-3p, hsa-miR-335-5p, hsa-miR-342-3p, hsa-miR-34a-5p, hsa-miR-362-3p, hsa-miR-370-3p, hsa-miR-375-3p, hsa-miR-377-3p, hsa-miR-412-3p, hsa-miR-423-5p, hsa-miR-4262, hsa-miR-4287, hsa-miR-4290, hsa-miR-4300, hsa-miR-4327, hsa-miR-4446-3p, hsa-miR-4455, hsa-miR-4469, hsa-miR-4471, hsa-miR-4487, hsa-miR-4496, hsa-miR-4632-3p, hsa-miR-4640-3p, hsa-miR-4646-5p,
hsa-miR-4656, hsa-miR-4685-3p, hsa-miR-4713-5p, hsa-miR-4722-3p, hsa-miR-4723-5p, hsa-miR-4755-3p, hsa-miR-4760-3p, hsa-miR-490-3p, hsa-miR-497-3p, hsa-miR-503-5p, hsa-miR-5088-5p, hsa-miR-511-3p, hsa-miR-5591-5p, hsa-miR-567, hsa-miR-5695, hsa-miR-5698, hsa-miR-574-5p, hsa-miR-598-5p, hsa-miR-603, hsa-miR-6132, hsa-miR-629-3p, hsa-miR-6511b-5p, hsa-miR-6722-3p, hsa-miR-6726-5p, hsa-miR-6727-3p,
hsa-miR-6752-3p, hsa-miR-6754-3p, hsa-miR-6785-3p, hsa-miR-6795-5p, hsa-miR-6798-5p, hsa-miR-6801-3p, hsa-miR-6810-3p, hsa-miR-6811-5p, hsa-miR-6825-5p, hsa-miR-6836-5p, hsa-miR-6837-3p, hsa-miR-6846-3p, hsa-miR-6867-3p, hsa-miR-6867-5p, hsa-miR-6870-5p, hsa-miR-6887-5p, hsa-miR-6893-3p, hsa-miR-7111-5p, hsa-miR-7113-3p, hsa-miR-7113-5p, hsa-miR-7851-3p, hsa-miR-8059, hsa-miR-8064, hsa-miR-8082, hsa-miR-8088,
hsa-miR-8485, hsa-miR-920, hsa-miR-939-5p
